Organism: Mus musculus
Source: MSigDB 2026.2.Mm, GO biological process

Members (632):
1700009N14Rik, Abcc6, Abcc9, Abcd1, Abcg2, Abcg3, Acaa2, Acaca, Acacb, Acadsb, Acat1, Acat2, Acly, Acnat1, Acnat2, Aco1, Acot1, Acot10, Acot11, Acot12, Acot2, Acot3, Acot4, Acot5, Acot6,
Acot7, Acot8, Acot9, Acp3, Acsl1, Acsl3, Acsl4, Acsl5, Acsl6, Acsm1, Acsm2, Acsm3, Acsm4, Acsm5, Acss1, Acss2, Actn3, Ada, Adal, Adcy1, Adcy10, Adcy2, Adcy3, Adcy4, Adcy5,
Adcy6, Adcy7, Adcy8, Adcy9, Adcyap1, Adcyap1r1, Adi1, Adk, Adnp, Adora2b, Adpgk, Adsl, Adss1, Adss2, Afmid, Ahcy, Ahcyl1, Ahcyl2, Ak1, Ak2, Ak3, Ak4, Ak5, Aldh1l1, Aldh1l2,
Aldoa, Aldoart2, Aldob, Aldoc, Alpi, Ampd1, Ampd2, Ampd3, Antkmt, Aox1, Apip, App, Aprt, Arl2, Arnt, Art2b, Aspdh, Atg5lrt, Atic, Atp1a2, Atp1b1, Atp2b2, Atp5f1a, Atp5f1b, Atp5f1c,
Atp5f1d, Atp5f1e, Atp5if1, Atp5mc1, Atp5mc2, Atp5mc3, Atp5me, Atp5mf, Atp5mg, Atp5pb, Atp5pd, Atp5pf, Atp5po, Atp6v1a, Atp6v1b1, Atp6v1b2, Atp7a, Atpsckmt, Baat, Bad, Bckdha, Bckdhb, Bckdk, Bcl2l1, Bcl2l13,
Bend3, Bloc1s6, Bpgm, Cacnb4, Carmil1, Cartpt, Cbfa2t3, Ces1d, Cfh, Clpx, Coasy, Col6a1, Cox11, Cox6b2, Crot, Cs, Csl, Ctns, Cyb5r4, Dbt, Dcakd, Dck, Dcxr, Ddit4, Dgat1,
Dgat2, Dguok, Dip2a, Dlat, Dld, Dlst, Dnajc30, Dnm1l, Dnph1, Dpyd, Ednrb, Efl1, Ehhadh, Eif6, Elovl1, Elovl3, Elovl4, Elovl5, Elovl6, Elovl7, Eno1, Eno2, Eno3, Eno4, Enoph1,
Enpp1, Enpp3, Enpp4, Entpd1, Entpd4, Entpd7, Ep300, Epha2, Esrrb, Fabp1, Fam210b, Fam3a, Far1, Far2, Fasn, Fbp1, Fdx1, Fhit, Fignl1, Fis1, Fitm2, Fkrp, Flcn, Fmo2, Foxk1,
Foxk2, G6pc1, G6pd2, G6pdx, Gale, Galk1, Galk2, Galt, Gapdh, Gapdhrt, Gapdhrt2, Gapdhs, Gart, Gcdh, Gck, Gckr, Gda, Gimap7, Git1, Glyat, Gm45837, Gm4952, Gmpr, Gmpr2, Gmps,
Gnai3, Gnat1, Gnmt, Got1, Got2, Gpam, Gpat4, Gpd1, Gpd1l, Gpd2, Gpi1, Gpr87, Gtpbp1, Guca1a, Guca2b, Gucy1a1, Gucy1a2, Gucy1b1, Gucy1b2, Gucy2c, Gucy2d, Gucy2e, Gucy2f, Gucy2g, Guk1,
H6pd, Haao, Hdac4, Hfe, Hif1a, Hint1, Hk1, Hk2, Hk3, Hkdc1, Hmgcl, Hmgcr, Hmgcs1, Hmgcs2, Hnf1a, Hnf4a, Hpca, Hprt1, Hrh3, Hsd11b1, Hsd17b4, Hspa12a, Hspa1a, Hspa1b, Hspa8,
Htr2a, Icmt, Idh1, Idh2, Ido1, Ido2, Ier3, Ifng, Igf1, Il3, Il4, Impdh1, Impdh2, Ins1, Ins2, Insr, Itpa, Jmjd8, Kdm1a, Khk, Kmo, Kynu, Lacc1, Ldhb, Ldhc,
Ldhd, Letmd1, Lipa, Lrrk2, Macrod1, Macrod2, Macroh2a1, Map2k1, Mccc2, Mcee, Mdh1, Mdh1b, Mdh2, Me1, Me2, Mfn1, Mfsd8, Mir1a-1, Mir1a-2, Mlst8, Mlxipl, Mlycd, Mmut, Mpc1, Mpc2,
Mpi, Mri1, mt-Atp6, mt-Atp8, mt-Nd1, mt-Nd2, mt-Nd3, mt-Nd4, mt-Nd4l, mt-Nd5, mt-Nd6, Mtap, Mtch2, Mthfd1, Mtor, Mtrr, Mttp, Mvd, Mvk, Myc, Myh3, Myh6, Myh7, Myh8, Myog,
Nadk, Nadk2, Nadsyn1, Nampt, Naprt, Ncf1, Ncf2, Ncor1, Ndufa1, Ndufa10, Ndufa11, Ndufa12, Ndufa13, Ndufa2, Ndufa3, Ndufa5, Ndufa6, Ndufa7, Ndufa8, Ndufa9, Ndufab1, Ndufb1, Ndufb10, Ndufb11, Ndufb2,
Ndufb3, Ndufb4, Ndufb5, Ndufb6, Ndufb7, Ndufb8, Ndufb9, Ndufc1, Ndufc2, Ndufs1, Ndufs2, Ndufs3, Ndufs4, Ndufs5, Ndufs6, Ndufs7, Ndufs8, Ndufv1, Ndufv2, Ndufv3, Nme1, Nme2, Nme3, Nme4, Nme5,
Nme6, Nme7, Nme9, Nmnat1, Nmnat2, Nmnat3, Nmrk1, Nmrk2, Nnmt, Nnt, Noct, Nppa, Nppb, Nppc, Npr1, Npr2, Npr3, Nqo1, Nt5c, Nt5c1a, Nt5c1b, Nt5c2, Nt5c3, Nt5e, Nt5m,
Ntsr1, Nudt1, Nudt12, Nudt15, Nudt16, Nudt17, Nudt18, Nudt19, Nudt2, Nudt5, Nudt7, Nudt8, Nudt9, Nupr1, Oard1, Oas1a, Oasl2, Oga, Ogdh, Ogt, Ola1, Opa1, Ostn, Oxct2a, Oxsm,
P2rx7, Paics, Pals1, Pals2, Pank1, Pank2, Pank3, Pank4, Papss1, Papss2, Parg, Parp1, Parp14, Pcca, Pcx, Pde10a, Pde1a, Pde4a, Pde4b, Pde4c, Pde4d, Pde5a, Pde7a, Pde7b, Pde8a,
Pde8b, Pde9a, Pdha1, Pdha2, Pdhb, Pdhx, Pdk1, Pdk2, Pdk3, Pdk4, Pdp1, Pdpr, Pfas, Pfkfb1, Pfkfb2, Pfkfb3, Pfkfb4, Pfkl, Pfkm, Pfkp, Pgam1, Pgam2, Pgd, Pgk1, Pgk2,
Pgls, Pgm2, Pid1, Pklr, Pkm, Pmvk, Pnp, Pnp2, Ppara, Ppargc1a, Ppat, Ppcdc, Ppcs, Ppp2ca, Prkaa1, Prkaa2, Prkaca, Prkag1, Prkag2, Prkag3, Prkn, Prps1, Prps1l1, Prps1l3, Prps2,
Prpsap1, Prpsap2, Prxl2c, Psen1, Ptgdr, Ptger2, Ptger3, Ptger4, Pth2, Qprt, Rab23, Ran, Rasl2-9, Rbks, Rd3, Rhoa, Rhoq, Rora, Rpe, Rpia, Rptor, Rundc3a, S100a1, Samhd1, Sarm1,
Sdha, Sdhb, Sdhc, Sdhd, Selenon, Shmt1, Shpk, Sirt4, Sirt6, Slc16a9, Slc17a1, Slc17a3, Slc1a3, Slc22a12, Slc25a11, Slc25a12, Slc25a13, Slc25a16, Slc25a18, Slc25a22, Slc25a25, Slc25a42, Slc25a51, Slc27a3, Slc2a6,
Slc2a9, Slc37a2, Slc4a1, Slc4a4, Slc4a7, Snca, Sphk2, Spp1, Src, Stat3, Stoml2, Sucla2, Suclg1, Suclg2, Sult1b1, Sult1c1, Sult1e1, Sult2a1, Sult2a2, Sult2a3, Sult2a4, Sult2a5, Sult2a6, Sult2a7, Sult2a8,
Sult2b1, Tafazzin, Taldo1, Tgfb1, Them5, Tigar, Tk2, Tkfc, Tkt, Tktl2, Tmsb4x, Tpi1, Tpk1, Trem2, Trex1, Trim63, Trp53, Tspo, Ttr, Uchl1, Ucp2, Uox, Urad, Urah, Vcp,
Vdac1, Vnn1, Xdh, Xpo4, Yap1, Zbtb20, Zbtb7a

Gene list: GOBP_PURINE_CONTAINING_COMPOUND_METABOLIC_PROCESS
purine-containing compound metabolic process
Exact source: GO:0072521
